Organism: Caenorhabditis elegans
Source: WormEnrichr library Anatomic Associations WormBase 2018
Set type: genes associated with an anatomical structure

Genes (21):
alx-1 chw-1 cki-2 daf-12 ddb-1 ect-2 eff-1 egl-17 egl-18 eor-1 eor-2 eps-8 let-765 lin-12 lin-36 plx-1 sel-2 smp-1 sur-2 vang-1 vav-1

Set: hyp7(WBbt:0004155)
